Gene set: TG(18:3(9Z,12Z,15Z)/22:4(7Z,10Z,13Z,16Z)/22:5(7Z,10Z,13Z,16Z,19Z))
Species: Homo sapiens
Database: Harmonizome dataset HMDB Metabolites of Enzymes
Link: http://www.hmdb.ca/metabolites/HMDB55299
Set type: metabolite
Association: protein-metabolite associations by manual literature curation
Measurement: association by literature curation

Genes (34):
- MOGAT3 (monoacylglycerol O-acyltransferase 3)
- APOA5 (apolipoprotein A5)
- PNLIPRP1 (pancreatic lipase related protein 1)
- APOA1 (apolipoprotein A1)
- PLB1 (phospholipase B1)
- APOB (apolipoprotein B)
- MOGAT1 (monoacylglycerol O-acyltransferase 1)
- PNPLA4 (patatin like domain 4, phospholipase and triacylglycerol lipase)
- LIPE (lipase E, hormone sensitive type)
- LIPF (lipase F, gastric type)
- MOGAT2 (monoacylglycerol O-acyltransferase 2)
- CEL (carboxyl ester lipase)
- P4HB (prolyl 4-hydroxylase subunit beta)
- MTTP (microsomal triglyceride transfer protein)
- MGLL (monoglyceride lipase)
- CES1 (carboxylesterase 1)
- APOA4 (apolipoprotein A4)
- CPT1A (carnitine palmitoyltransferase 1A)
- LIPG (lipase G, endothelial type)
- PNPLA3 (patatin like domain 3, 1-acylglycerol-3-phosphate O-acyltransferase)
- DGAT2 (diacylglycerol O-acyltransferase 2)
- SLC27A1 (solute carrier family 27 member 1)
- CPT2 (carnitine palmitoyltransferase 2)
- APOC3 (apolipoprotein C3)
- LPL (lipoprotein lipase)
- APOE (apolipoprotein E)
- PNLIP (pancreatic lipase)
- DGAT1 (diacylglycerol O-acyltransferase 1)
- CETP (cholesteryl ester transfer protein)
- CD36 (CD36 molecule (CD36 blood group))
- LIPA (lipase A, lysosomal acid type)
- LIPC (lipase C, hepatic type)
- PNLIPRP2 (pancreatic lipase related protein 2 (gene/pseudogene))
- CPT1B (carnitine palmitoyltransferase 1B)
